GO term: microtubule cytoskeleton organization involved in establishment of planar polarity
Species: Rattus norvegicus
Database: Gene Ontology annotations
Description: A process that is carried out at the cellular level which results in the assembly, arrangement of constituent parts, or disassembly of cytoskeletal structures comprising microtubules and their associated proteins and contributes to the establishment of planar polarity.
Identifier: GO:0090176
Synonyms: microtubule cytoskeleton organisation involved in establishment of planar polarity
Parent terms: is a microtubule cytoskeleton organization; part of establishment of planar polarity
Aspect: biological process
Evidence codes: IEA electronic annotation; ISO sequence orthology

Genes annotated directly (3):
- Pafah1b1 (platelet-activating factor acetylhydrolase 1b, regulatory subunit 1): involved in, IEA; ISO
- Brsk2 (BR serine/threonine kinase 2): involved in, ISO
- Brsk1 (BR serine/threonine kinase 1): involved in, IEA; ISO
